Organism: Homo sapiens
Source: INOH, ConsensusPathDB

Genes (45):
AGXT, AGXT2, ALDOA, ALDOB, ALDOC, BPGM, ENO1, ENO2, ENO3, FBP1, FBP2, G6PC1, GAPDH, GAPDHS, GCK, GLB1, GPI, GPT, GPT2, HK1, HK2, HK3, LDHA, LDHAL6B, LDHB,
LDHC, LDHD, ME1, ME2, ME3, PC, PFKFB1, PFKFB2, PFKFB3, PFKL, PFKM, PFKP, PGAM1, PGAM2, PGK1, PGK2, PGM1, PKLR, PKM, UGP2

Pathway: Glycolysis Gluconeogenesis
